systemic lupus erythematosus related to C1QC
Homo sapiens, GenCC gene-disease validity submissions

Identifier: MONDO:1060227

Genes (1):
- C1QC (complement C1q C chain): definitive (autosomal recessive, ClinGen) PMID:7594474 PMID:8630118
